Hematopoietic cell lineage
Mus musculus, miEAA, KEGG mature

microRNAs (137):
- mmu-miR-34b-5p
- mmu-miR-149-5p
- mmu-miR-5129-5p
- mmu-miR-3085-3p
- mmu-miR-448-3p
- mmu-miR-30c-5p
- mmu-miR-421-3p
- mmu-miR-181a-5p
- mmu-miR-129-2-3p
- mmu-miR-125b-5p
- mmu-miR-129-1-3p
- mmu-miR-541-5p
- mmu-miR-466l-5p
- mmu-miR-3967
- mmu-miR-148a-3p
- mmu-miR-324-3p
- mmu-miR-669a-5p
- mmu-miR-19a-3p
- mmu-miR-467g
- mmu-miR-193b-3p
- mmu-miR-3064-3p
- mmu-miR-3065-5p
- mmu-miR-351-5p
- mmu-miR-381-3p
- mmu-miR-3473c
- mmu-miR-669m-5p
- mmu-miR-669i
- mmu-miR-151-5p
- mmu-miR-466j
- mmu-miR-466n-5p
- mmu-miR-743b-3p
- mmu-miR-377-3p
- mmu-miR-743a-3p
- mmu-miR-32-5p
- mmu-miR-1894-5p
- mmu-let-7e-5p
- mmu-miR-3110-5p
- mmu-miR-687
- mmu-miR-146a-5p
- mmu-miR-298-5p
- mmu-miR-30a-5p
- mmu-miR-677-5p
- mmu-miR-761
- mmu-miR-703
- mmu-miR-410-5p
- mmu-miR-669l-5p
- mmu-miR-3087-3p
- mmu-miR-5110
- mmu-miR-1896
- mmu-miR-24-3p
- mmu-miR-367-3p
- mmu-miR-3072-3p
- mmu-miR-466i-5p
- mmu-miR-3081-3p
- mmu-miR-201-5p
- mmu-miR-199a-5p
- mmu-miR-223-3p
- mmu-miR-3082-5p
- mmu-miR-122-5p
- mmu-miR-30d-5p
- mmu-miR-127-3p
- mmu-miR-3471
- mmu-miR-335-5p
- mmu-miR-466l-3p
- mmu-miR-296-3p
- mmu-miR-181b-5p
- mmu-miR-3470b
- mmu-miR-203-3p
- mmu-miR-25-3p
- mmu-miR-221-3p
- mmu-miR-680
- mmu-miR-214-3p
- mmu-miR-92b-3p
- mmu-miR-343
- mmu-miR-466m-5p
- mmu-miR-207
- mmu-miR-222-3p
- mmu-miR-335-3p
- mmu-miR-342-3p
- mmu-miR-1960
- mmu-let-7b-5p
- mmu-miR-152-3p
- mmu-miR-542-3p
- mmu-miR-212-5p
- mmu-miR-466e-3p
- mmu-miR-208a-5p
- mmu-miR-205-5p
- mmu-miR-135b-5p
- mmu-miR-29a-3p
- mmu-miR-92a-3p
- mmu-miR-26a-5p
- mmu-miR-2139
- mmu-miR-466d-3p
- mmu-miR-770-3p
- mmu-miR-741-3p
- mmu-miR-9-5p
- mmu-miR-297b-3p
- mmu-miR-466h-5p
- mmu-miR-210-3p
- mmu-miR-539-3p
- mmu-miR-669j
- mmu-miR-3095-5p
- mmu-miR-3100-3p
- mmu-miR-98-5p
- mmu-miR-669p-5p
- mmu-miR-142a-3p
- mmu-miR-5108
- mmu-miR-129-5p
- mmu-miR-148b-3p
- mmu-miR-124-3p
- mmu-miR-5101
- mmu-miR-337-3p
- mmu-let-7i-5p
- mmu-miR-3108-5p
- mmu-miR-19b-3p
- mmu-miR-669f-3p
- mmu-miR-5125
- mmu-miR-363-3p
- mmu-miR-3064-5p
- mmu-miR-30b-5p
- mmu-miR-1958
- mmu-miR-466k
- mmu-miR-30e-5p
- mmu-miR-466a-3p
- mmu-miR-329-3p
- mmu-miR-153-3p
- mmu-miR-155-5p
- mmu-miR-1839-5p
- mmu-miR-384-5p
- mmu-miR-669f-5p
- mmu-miR-504-5p
- mmu-miR-466d-5p
- mmu-miR-338-5p
- mmu-miR-758-3p
- mmu-miR-3470a
- mmu-miR-706
- mmu-miR-362-3p
